Organism: Homo sapiens
Source: DisGeNET, all sources
Class: Pathologic Function

Score 0.3 or more (1):
- SLC8A1 (solute carrier family 8 member A1)

Score 0.1 to 0.3 (8):
EDNRB, EDN3, IHH, POLR2F, RET, SOX10, SMC3, BBS10

Disease: Megacolon
UMLS: C0025160
